DisGeNET
Organism: Homo sapiens
Source: Enrichr
Each entry lists genes associated with a disease.

SHOX2, SALL1, EYA1, KCNA3, TBX5, DACT1, KCNH1 (Townes syndrome)
GABRA3, THRB, CACNA1S, KCNJ18, TTN, TSHR (Toxic multinodular goiter)
TF, TMPRSS6, HFE, BMAL1, FADS2 (Transferrin measurement)
GCH1, SPR, HADHA, PCBD1, PTS (Transient hyperphenylalaninemia)
ANXA1, CCND2, CCND1, APOA1, PLA2G4A, FGFR3, PTGES (Transitional Cell Neoplasm)
DES, RRM2, CEACAM1, CDKN2A, MIR145, TP53 (Transitional cell carcinoma in situ)
MED13, ZIC3, GDF1, TSC1, HIF1A, MED13L, DNMT1, CFC1 (Transposition of Great Vessels)
CFC1B, HSPG2, DVL2, MED13L, CFC1 (Transposition of the Great Arteries, Dextro-Looped 1)
GUCY2C, EMD, TNFRSF11B, CD14, LTF, TBCA, GCY (Traveler's diarrhea)
CSF3, GSTM1, DAPK1, RARA, COMT, RAD9A, PML (Treatment related secondary malignancy)
CTNND2, CNTN2, SMN1, ATP7B, PCDH19, ADRA2B, GCK, TSHR (Tremor of hands)
TFAP2B, BUB1B, DVL1, WNT5A, PIGA, ROR2, KIF7 (Triangular mouth)
MMP7, GJB2, MMP1, HLA-B, HLA-DRB1 (Trichiasis)
KLLN, NRAS, SEC23B, PTEN, HRAS (Trichilemmoma)
TLR2, CPQ, HSPA4, SLC17A8, TLR4 (Trichinellosis)
KEL, ACVRL1, DLX3, DLX4, ODAM, ABO (Tricho-dento-osseous syndrome (disorder))
FGFR1, FLNA, KRAS, PLD1, FBN1 (Tricuspid Valve Prolapse)
IL6, NOS3, MMP2, TNFRSF11B, APOB (Triple vessel disease)
STS, ARSC2, CD38, CYBB, SHOX (Trisomy X syndrome)
NT5E, EGF, SPART, PNPLA6, EGFR (Troyer syndrome)
IFNA13, IL1B, RNF34, IFNA1, NCAPG2, RHOF, MT1JP (Tuberculous pleural effusion)
SEPTIN9, RASSF2, SERPINA1, MGMT, BRAF, TRIM21, TP53 (Tubular adenoma)
TLR2, GPR162, NDUFAB1, IL18, FTL, IL2 (Tularemia)
STIL, PMEL, TAL1, BCL2, UOX (Tumor Lysis Syndrome)
MEFV, NLRP3, TNF, ROS1, TNFRSF1A (Tumor necrosis factor receptor associated periodic syndrome [TRAPS])
ATF7IP, BAP1, ERCC1, KITLG, ERCC4, DMRT1 (Tumor of Rete Testis)
COL4A1, COL13A1, MACC1, HTRA3, NME1 (Tumour budding)
ACTA1, SELENON, RYR1, TPM3, TPM2, MYH7 (Type 1 fibers relatively smaller than type 2 fibers)
CHRNA1, CHRNE, SARS2, STIM1, GFPT1, CNBP, CHAT, COLQ (Type 2 muscle fiber atrophy)
NEU3, CHIT1, CTSA, GLB1, NEU1, HPRT1, MCOLN1 (Type I Mucolipidosis)
TAT-AS1, TAT, HPD, FAH, TP63 (Tyrosine Transaminase Deficiency Disease)
TTR, ALAD, MAT1A, TAT, ACAT1, HPD, FAH (Tyrosinemia, Type I)
OR2AG1, ALAD, TAT, HPD, SACS, FAH, NFE2L2, GABPA (Tyrosinemias)
HPS1, ABCA4, CDH23, RPE, MYO7A, AP3B1, NOC2L, USH1G (USHER SYNDROME, TYPE IB (disorder))
ADGRV1, COL11A2, USH2A, TECTA, PDZD7 (USHER SYNDROME, TYPE IIA)
SPAG11A, SPAG11B, PTGER2, FAS, HIF1A, VEGFA (Ulcer of esophagus)
MGMT, BCL2, HPP1, TP53, HLA-DRB1 (Ulcerative Colitis-Associated Colorectal Adenocarcinoma)
CXCL8, IL22, SOCS3, STAT3, CXCR6, CXCL16 (Ulcerative colitis in remission)
EGR2, PRX, MPZ, NEFL, PMP22, GDAP1, SBF2, HSPB1 (Ulnar claw)
BMP2, TGDS, GDF5, HOXA13, BMPR1B (Ulnar deviation of the 2nd finger)
